# SUMO binding

Organism: Macaca mulatta
Source: Gene Ontology annotations
Aspect: molecular function
Evidence codes: IBA biological aspect of ancestor; IEA electronic annotation

Binding to the small ubiquitin-like protein SUMO.

Genes annotated directly (3):
- USPL1 (ubiquitin specific peptidase like 1): enables, IEA; IBA
- USP25 (ubiquitin specific peptidase 25): enables, IEA; IBA
- CBX4 (chromobox 4): enables, IBA; IEA

Genes annotated directly: enables, IEA (7):
PML, PELP1, TDG, UBA2, HABP4, LOC712294, SERBP1

Further genes annotated to more specific terms (5):
- RNF4 (ring finger protein 4)
- GCNA (germ cell nuclear acidic peptidase)
- SIMC1 (SUMO interacting motifs containing 1)
- SOBP (sine oculis binding protein homolog)
- RNF111 (ring finger protein 111)

Identifier: GO:0032183
Parent terms: is a ubiquitin-like protein binding
Child terms with annotated genes: SUMO polymer binding (5)
